# Atf4 (activating transcription factor 4)

Organism: Mus musculus
Source: DoRothEA
Confidence scale: A (highest, curated) to E (lowest, predicted from motifs or co-expression)

Confidence A, positive mode of regulation (15):
- Asns (asparagine synthetase)
- Atf3 (activating transcription factor 3)
- Cebpb (CCAAT/enhancer binding protein beta)
- Chac1 (ChaC, cation transport regulator 1)
- Ddit3 (DNA-damage inducible transcript 3)
- Ddit4 (DNA-damage-inducible transcript 4)
- Ddr2 (discoidin domain receptor family, member 2)
- Disc1 (disrupted in schizophrenia 1)
- Fgf21 (fibroblast growth factor 21)
- Hrk (harakiri, BCL2 interacting protein (contains only BH3 domain))
- Mcl1 (myeloid cell leukemia sequence 1)
- Nupr1 (nuclear protein transcription regulator 1)
- Ptgs2 (prostaglandin-endoperoxide synthase 2)
- Trib3 (tribbles pseudokinase 3)
- Vegfa (vascular endothelial growth factor A)
